cellular protein modification process (GO:0006464)
Caenorhabditis elegans, WormEnrichr library GO Biological Process AutoRIF

Set type: genes linked to the term through PubMed papers that mention both

Genes (75):
aak-2, acs-4, C25G6.3, C56E6.2, ccpp-6, ced-9, cki-1, cki-2, clk-1, cosa-1, daf-16, daf-2, dlk-1, dpy-11, egl-21, egl-3, fntb-1, fzo-1, gly-12, gly-13, gly-14, hpl-1, hpl-2, hse-5, hst-3.2,
ifg-1, isp-1, jamp-1, klp-7, lig-4, lin-13, lin-35, lon-2, lys-4, mab-5, mbk-2, mec-2, mev-1, mpk-1, ned-8, nsy-1, ogt-1, oma-1, oma-2, pat-3, pdk-1, prkl-1, rfl-1, ribo-1, rle-1,
rme-2, rnf-5, rol-6, sdn-1, set-1, set-2, set-4, sir-2.1, skn-1, smo-1, sqv-6, sul-1, syp-2, tpst-1, tpst-2, ttll-4, txl-1, ubc-22, unc-104, unc-52, unc-54, unc-6, unc-95, vang-1, xbp-1
